L-histidine transmembrane transporter activity
Arabidopsis thaliana, Gene Ontology annotations

Enables the transfer of L-histidine from one side of a membrane to the other. L-histidine is 2-amino-3-(1H-imidazol-4-yl)propanoic acid.

Identifier: GO:0005290
Parent terms: is a aromatic amino acid transmembrane transporter activity; is a basic amino acid transmembrane transporter activity; is a L-amino acid transmembrane transporter activity; is a azole transmembrane transporter activity
Aspect: molecular function
Evidence codes: IDA direct assay; IMP mutant phenotype

Genes annotated directly (5):
- BAC2 (Mitochondrial substrate carrier family protein): enables, IDA PMID:16730327
- MBAC1 (Mitochondrial substrate carrier family protein): enables, IDA PMID:12631327
- AAT1 (amino acid transporter 1): enables, IDA PMID:8618839
- LHT1 (lysine histidine transporter 1): enables, IDA PMID:9390441
- CAT4 (cationic amino acid transporter 4): enables, IMP PMID:27872244
